Organism: Homo sapiens
Source: Harmonizome dataset HMDB Metabolites of Enzymes
Set type: metabolite
Association: protein-metabolite associations by manual literature curation
Measurement: association by literature curation

Genes (34):
- APOA1 (apolipoprotein A1)
- APOA4 (apolipoprotein A4)
- APOA5 (apolipoprotein A5)
- APOB (apolipoprotein B)
- APOC3 (apolipoprotein C3)
- APOE (apolipoprotein E)
- CD36 (CD36 molecule (CD36 blood group))
- CEL (carboxyl ester lipase)
- CES1 (carboxylesterase 1)
- CETP (cholesteryl ester transfer protein)
- CPT1A (carnitine palmitoyltransferase 1A)
- CPT1B (carnitine palmitoyltransferase 1B)
- CPT2 (carnitine palmitoyltransferase 2)
- DGAT1 (diacylglycerol O-acyltransferase 1)
- DGAT2 (diacylglycerol O-acyltransferase 2)
- LIPA (lipase A, lysosomal acid type)
- LIPC (lipase C, hepatic type)
- LIPE (lipase E, hormone sensitive type)
- LIPF (lipase F, gastric type)
- LIPG (lipase G, endothelial type)
- LPL (lipoprotein lipase)
- MGLL (monoglyceride lipase)
- MOGAT1 (monoacylglycerol O-acyltransferase 1)
- MOGAT2 (monoacylglycerol O-acyltransferase 2)
- MOGAT3 (monoacylglycerol O-acyltransferase 3)
- MTTP (microsomal triglyceride transfer protein)
- P4HB (prolyl 4-hydroxylase subunit beta)
- PLB1 (phospholipase B1)
- PNLIP (pancreatic lipase)
- PNLIPRP1 (pancreatic lipase related protein 1)
- PNLIPRP2 (pancreatic lipase related protein 2 (gene/pseudogene))
- PNPLA3 (patatin like domain 3, 1-acylglycerol-3-phosphate O-acyltransferase)
- PNPLA4 (patatin like domain 4, phospholipase and triacylglycerol lipase)
- SLC27A1 (solute carrier family 27 member 1)

Set: TG(22:4(7Z,10Z,13Z,16Z)/20:3(5Z,8Z,11Z)/18:4(6Z,9Z,12Z,15Z))
Link: http://www.hmdb.ca/metabolites/HMDB54751
